# Disease

Organism: Homo sapiens
Source: Enrichr library Reactome Pathways 2024
Set type: genes taking part in a curated pathway
Resource: https://reactome.org/download-data

Genes (2107):
18S RRNA, 1B, 1C, 28S RRNA, 3A, 3B, 5.8S RRNA, 5S RRNA, 6, 7A, 7SL RNA (ENSG00000222619), 7SL RNA (ENSG00000222639), 9B, AAAS, ABCA1, ABCA12, ABCA3, ABCA4, ABCB11, ABCB4, ABCB6, ABCC2, ABCC6, ABCC8, ABCC9,
ABCD1, ABCD4, ABCG5, ABCG8, ABI1, ABI2, ABL1, ACACA, ACAN, ACAT1, ACE2, ACTB, ACTG1, ACTR2, ACTR3, ACY1, ADA, ADAM10, ADAM17, ADAMTS1, ADAMTS10, ADAMTS12, ADAMTS13, ADAMTS14, ADAMTS15,
ADAMTS16, ADAMTS17, ADAMTS18, ADAMTS19, ADAMTS2, ADAMTS20, ADAMTS3, ADAMTS4, ADAMTS5, ADAMTS6, ADAMTS7, ADAMTS8, ADAMTS9, ADAMTSL1, ADAMTSL2, ADAMTSL3, ADAMTSL4, ADAMTSL5, ADCY1, ADCY2, ADCY3, ADCY4, ADCY5, ADCY6, ADCY7,
ADCY8, ADCY9, ADHE2, ADORA2B, ADRM1, AGGF1, AGK, AGO1, AGO2, AGO3, AGO4, AGRN, AGTRAP, AHCY, AHCYL1, AHPC, AHPD, AKAP9, AKT1, AKT1S1, AKT2, AKT3, ALDOB, ALG1, ALG11,
ALG12, ALG13, ALG14, ALG2, ALG3, ALG6, ALG8, ALG9, ALK, AMER1, AMN, ANAPC1, ANAPC10, ANAPC11, ANAPC15, ANAPC16, ANAPC2, ANAPC4, ANAPC5, ANAPC7, ANO1, ANO10, ANO2, ANO3, ANO4,
ANO5, ANO6, ANO7, ANO8, ANO9, ANTXR1, ANTXR2, AP1B1, AP1G1, AP1M1, AP1M2, AP1S1, AP1S2, AP1S3, AP2A1, AP2A2, AP2B1, AP2M1, AP2S1, AP3B1, APBB1IP, APC, APH1A, APH1B, APOA1,
APOBEC3G, APP, APRT, ARAF, AREG, ARF1, ARID4A, ARID4B, ARIH1, ARPC1A, ARPC1B, ARPC2, ARPC3, ARPC4, ARPC5, ARRB1, ARRB2, ARSB, ATG14, ATG7, ATIC, ATM, ATP1A1, ATP1A2, ATP1A3,
ATP1A4, ATP1B1, ATP1B2, ATP1B3, ATP6V1H, ATR, ATRIP, ATRX, AUH, AVP, AVPR1A, AVPR1B, AVPR2, AXIN1, B2M, B3GALT6, B3GAT3, B3GLCT, B4GALT1, B4GALT7, B4GAT1, BAD, BAG4, BAIAP2, BANF1,
BARD1, BCAN, BCAP31, BCKDHA, BCKDHB, BCKDK, BCL11A, BCL2A1, BCL2L1, BCL2L11, BCR, BDNF, BECN1, BFR, BFRB, BGN, BIN2, BIRC6, BLM, BLNK, BLOC1S6, BOTA, BOTB, BOTD, BOTE,
BOTF, BOTG, BRAF, BRAP, BRCA1, BRCA2, BRD4, BRIP1, BRK1, BRMS1, BSG, BST2, BTC, BTD, BTK, BTRC, C1GALT1, C1GALT1C1, C1QBP, C3, C3AR1, CALM1, CALR, CAMK2A, CAMK2B,
CAMK2D, CAMK2G, CAMK4, CANX, CAPN1, CAPN2, CAPNS1, CAPNS2, CARS1, CASP1, CASP8, CASP9, CAST, CAV1, CBL, CBLIF, CBLL1, CBX1, CCNB1, CCNC, CCND1, CCND2, CCND3, CCNE1, CCNE2,
CCNH, CCNK, CCNT1, CCNT2, CCR5, CD14, CD163, CD19, CD209, CD247, CD28, CD320, CD36, CD3G, CD4, CD46, CD79A, CD79B, CD80, CD86, CD8B, CD9, CDC16, CDC23, CDC25A,
CDC25B, CDC25C, CDC26, CDC27, CDC37, CDC42, CDH1, CDK19, CDK2, CDK4, CDK5, CDK5R1, CDK6, CDK7, CDK8, CDK9, CDKN1A, CDKN1B, CDKN1C, CDKN2A, CEBPB, CEBPD, CEP43, CFP, CFTR,
CHD3, CHD4, CHMP1A, CHMP2A, CHMP2B, CHMP3, CHMP4A, CHMP4B, CHMP4C, CHMP5, CHMP6, CHMP7, CHST14, CHST3, CHST6, CHSY1, CHUK, CLCN6, CLEC4M, CLIP1, CLTA, CLTC, CNBP, CNKSR1, CNKSR2,
CNTRL, COL1A1, COL1A2, COMT, CORO1A, CP, CPNT, CPSF4, CPSF6, CRB3, CRBN, CREB1, CREBBP, CRK, CSF2RA, CSF2RB, CSK, CSNK1A1, CSNK2A1, CSNK2A2, CSNK2B, CSPG4, CSPG5, CTBP1, CTBP2,
CTDP1, CTNNB1, CTNND1, CTSA, CTSG, CTSL, CUBN, CUL1, CUL3, CUL5, CUX1, CVC1, CVC2, CX3CR1, CXCR4, CYA, CYBA, CYFIP1, CYFIP2, CYP11A1, CYP11B1, CYP11B2, CYP17A1, CYP19A1, CYP1B1,
CYP21A2, CYP24A1, CYP26B1, CYP26C1, CYP27A1, CYP27B1, CYP2R1, CYP2U1, CYP4F22, CYP7B1, CYSLTR1, CYSLTR2, DAD1, DAG1, DAXX, DBP, DBT, DCN, DCTN1, DCXR, DDOST, DDX20, DDX5, DERL1, DERL2,
DERL3, DHDDS, DHH, DKK1, DKK2, DKK4, DLAT, DLD, DLL1, DLL4, DNA2, DNAJC3, DNMT1, DNMT3A, DNMT3B, DOCK1, DOCK2, DOLK, DPAGT1, DPEP1, DPEP2, DPM1, DPM2, DPM3, DUSP10,
DUSP16, DUSP6, DUSP7, DUSP8, DUSP9, DUT, DVL1, DVL2, DVL3, DYNC1H1, DYNC1I1, DYNC1I2, DYNC1LI1, DYNC1LI2, DYNLL1, DYNLL2, E, E2F1, E2F2, E2F3, ECHS1, EDEM2, EED, EEF1A1, EEF1G,
EEF2, EGF, EGFR, EIF2AK2, EIF2AK3, EIS, ELK1, ELL, ELMO1, ELMO2, ELOA, ELOA2, ELOB, ELOC, EML4, ENO1, ENTPD1, ENTPD5, EP300, EPGN, EPM2A, EPS15, ERBB2, ERBB3, ERBB4,
ERBIN, ERCC2, ERCC3, EREG, ERLEC1, ERLIN1, ERLIN2, ERVW-1, ESR1, ESR2, ESRP1, ESXA, ESXG, ESXH, ETV6, EXO1, EXT1, EXT2, EZH2, F, F10, F11, F12, F2, F8,
F9, FADD, FAM114A2, FAM131B, FASLG, FAU, FBXW7, FCGR1A, FCGR2A, FCGR3A, FDX1, FDX2, FDXR, FEN1, FGA, FGB, FGD1, FGF1, FGF10, FGF16, FGF17, FGF18, FGF19, FGF2, FGF20,
FGF22, FGF23, FGF3, FGF4, FGF5, FGF6, FGF7, FGF8, FGF9, FGFR1, FGFR1OP2, FGFR2, FGFR3, FGFR4, FGG, FGR, FIP1L1, FKBP1A, FKBP4, FLIC, FLT3, FLT3LG, FMO3, FMOD, FN1,
FNTA, FNTB, FOXM1, FOXO1, FOXO3, FOXO4, FOXO6, FRS2, FRS3, FURIN, FUT8, FXR1, FXYD1, FXYD2, FXYD3, FXYD4, FXYD6, FXYD7, FYN, FZD4, FZD5, FZD6, FZD7, FZD8, FZR1,
G, G3BP1, G3BP2, G6PC1, G6PC3, GAA, GAB1, GAB2, GAG, GAG-POL, GALE, GALK1, GALNS, GALNT1, GALNT12, GALNT3, GALT, GANAB, GATAD2A, GATAD2B, GB, GBE1, GCC2, GCK, GCKR,
GCLC, GCLM, GDI1, GEMIN2, GEMIN4, GEMIN5, GEMIN6, GEMIN7, GEMIN8, GFPT1, GGCX, GGT1, GGT5, GGTA1, GH, GJA1, GL, GLB1, GLBN, GN, GNAI1, GNAI2, GNAI3, GNAS, GNAT3,
GNAZ, GNB1, GNB2, GNB3, GNB4, GNB5, GNE, GNG10, GNG11, GNG12, GNG13, GNG2, GNG3, GNG4, GNG5, GNG7, GNG8, GNGT1, GNGT2, GNS, GOLGA2, GOLGA4, GOLGA7, GOLGB1, GP1BA,
GP1BB, GP5, GP9, GPC1, GPC2, GPC3, GPC4, GPC5, GPC6, GPS2, GRB2, GRSF1, GSDMD, GSDME, GSK3A, GSK3B, GSS, GTF2A1, GTF2A2, GTF2B, GTF2E1, GTF2E2, GTF2F1, GTF2F2, GTF2H1,
GTF2H2, GTF2H3, GTF2H4, GTF2H5, GUCY2C, GUSB, GYG1, GYG2, GYS1, GYS2, GZMB, H2AB1, H2AC1, H2AC11, H2AC12, H2AC14, H2AC18, H2AC20, H2AC21, H2AC25, H2AC4, H2AC6, H2AC7, H2AJ, H2AX,
H2AZ2, H2BC1, H2BC11, H2BC12, H2BC12L, H2BC13, H2BC14, H2BC15, H2BC17, H2BC18, H2BC21, H2BC26, H2BC3, H2BC4, H2BC5, H2BC9, H3-3A, H3C15, H3C8, H4C1, HA, HA-33, HA17, HA70, HAVCR1,
HBEGF, HCK, HDAC1, HDAC10, HDAC11, HDAC2, HDAC3, HDAC4, HDAC5, HDAC6, HDAC7, HDAC8, HDAC9, HELI, HEPH, HERC5, HES1, HES5, HEXA, HEXB, HEY1, HEY2, HEYL, HGF, HGS,
HGSNAT, HH5 STRAIN MERLIN COMPLETE GENOME, HHAT, HIBCH, HIP1, HK1, HLA-A, HLA-B, HLA-C, HLA-E, HLA-F, HLA-G, HLA-H, HLCS, HMG20B, HMGA1, HMGB1, HMOX1, HNRNPA1, HNRNPK, HPRT1, HRAS, HSP90AA1, HSP90AB1, HSPA1A,
HSPA8, HSPG2, HUMAN RESPIRATORY SYNCYTIAL VIRUS A, HUMAN RESPIRATORY SYNCYTIAL VIRUS A2, HUS1, HYAL1, ICOS, IDH1, IDS, IDUA, IFIH1, IFNA1, IFNA10, IFNA14, IFNA16, IFNA17, IFNA2, IFNA21, IFNA4, IFNA5, IFNA6, IFNA7, IFNA8, IFNAR1, IFNAR2,
IFNB1, IFNGR1, IFNGR2, IGF1R, IGH, IGHD, IGHG1, IGHG2, IGHG3, IGHG4, IGHM, IGHV1-2, IGHV1-46, IGHV1-69, IGHV2-5, IGHV2-70, IGHV3-11, IGHV3-13, IGHV3-23, IGHV3-30, IGHV3-33, IGHV3-48, IGHV3-53, IGHV3-7, IGHV3-9,
IGHV4-34, IGHV4-39, IGHV4-59, IGHV7-81, IGKC, IGKV1-12, IGKV1-16, IGKV1-17, IGKV1-33, IGKV1-39, IGKV1-5, IGKV1D-12, IGKV1D-16, IGKV1D-33, IGKV1D-39, IGKV2-28, IGKV2-29, IGKV2-30, IGKV2D-28, IGKV2D-30, IGKV2D-40, IGKV3-11, IGKV3-15, IGKV3-20, IGKV3D-20,
IGKV4-1, IGKV5-2, IGLC1, IGLC2, IGLC3, IGLC6, IGLC7, IGLV, IGLV1-36, IGLV1-40, IGLV1-44, IGLV1-47, IGLV1-51, IGLV10-54, IGLV11-55, IGLV2-11, IGLV2-14, IGLV2-18, IGLV2-23, IGLV2-33, IGLV2-8, IGLV3-1, IGLV3-12, IGLV3-16, IGLV3-19,
IGLV3-21, IGLV3-22, IGLV3-25, IGLV3-27, IGLV4-3, IGLV4-60, IGLV4-69, IGLV5-37, IGLV5-45, IGLV6-57, IGLV7-43, IGLV7-46, IGLV8-61, IHH, IKBKB, IKBKE, IKBKG, IL10, IL10RA, IL17A, IL17F, IL17RA, IL17RC, IL18, IL1A,
IL1B, IL1R1, IL22, IL6, IL6R, IMPDH1, IMPDH2, INLA, INLB, IPO5, IQGAP1, IRAK1, IRAK2, IRAK4, IRF3, IRF4, IRF7, IRS1, IRS2, IRTA, IRTB, ISCU, ISG15, ITCH, ITGA2B,
ITGA4, ITGB1, ITGB3, ITPR1, ITPR2, ITPR3, IVD, JAG1, JAG2, JAK1, JAK2, JAK3, JUN, JUNB, KANK1, KAT2A, KAT2B, KAT5, KATG, KCNJ11, KDM1A, KDM7A, KDR, KEAP1, KERA,
KHK, KIAA1549, KIF5B, KIT, KITLG, KL, KLB, KLC1, KLKB1, KPNA1, KPNA2, KPNA3, KPNA4, KPNA5, KPNA7, KPNB1, KRAS, KRCC1, KREMEN1, KREMEN2, KSR1, KSR2, L, LARGE1, LARP1,
LCK, LCT, LEF, LFNG, LIG1, LIG4, LMBRD1, LMNA, LMNB1, LMO7, LPDC, LPG1G2, LPRG, LPRM, LRAT, LRP5, LRP6, LRRFIP1, LTF, LUM, LY96, LYN, M, M2-1, M2-2,
MAGT1, MAML1, MAML2, MAML3, MAMLD1, MAN1B1, MAN2A1, MAOA, MAP1B, MAP1LC3B, MAP2K1, MAP2K2, MAP2K3, MAP2K4, MAP2K6, MAP2K7, MAP3K11, MAP3K7, MAPK1, MAPK14, MAPK3, MAPK8, MAPK9, MAPKAP1, MARK3,
MASP1, MASP2, MAT1A, MAVS, MBD3, MBL2, MC2R, MCCC1, MCCC2, MCL1, MDM2, MECP2, MED1, MED10, MED11, MED12, MED13, MED13L, MED14, MED15, MED16, MED17, MED18, MED19, MED20,
MED21, MED22, MED23, MED24, MED25, MED26, MED27, MED28, MED29, MED30, MED31, MED4, MED6, MED7, MED8, MED9, MEFV, MET, MGAT1, MGAT2, MGAT4A, MGAT4B, MGAT4C, MGAT5, MIB1,
MIB2, MIP, MIR21, MLH1, MLKL, MLST8, MMAA, MMAB, MMACHC, MMADHC, MMUT, MNAT1, MOGS, MOV10, MPDU1, MPI, MPRIP, MRAS, MRC1, MRE11, MSH2, MSH3, MSH6, MSN, MSRA,
MT2748, MTA1, MTA2, MTA3, MTOR, MTR, MTRR, MUC1, MUC12, MUC13, MUC15, MUC16, MUC17, MUC19, MUC2, MUC20, MUC21, MUC3A, MUC3B, MUC4, MUC5AC, MUC5B, MUC6, MUC7, MUCL1,
MUTYH, MVB12A, MVB12B, MYC, MYD88, MYH2, MYH9, MYO10, MYO18A, MYO1C, MYO5A, MYO9B, N, NAGLU, NAPEPLD, NBN, NCAN, NCBP1, NCBP2, NCK1, NCKAP1, NCKAP1L, NCKIPSD, NCOR1, NCOR2,
NCSTN, NDC1, NEDD4L, NEIL1, NEIL3, NELFA, NELFB, NELFCD, NELFE, NEU1, NEURL1, NEURL1B, NF1, NFE2L2, NFKB1, NFKB2, NFKBIA, NHERF4, NHLRC1, NLRP12, NLRP3, NME1, NMI, NMT1, NMT2,
NOD1, NOD2, NOS2, NOTCH1, NOTCH2, NOTCH3, NOTCH4, NOX1, NOX4, NOXA1, NOXO1, NPIPB3, NPM1, NR3C1, NR4A1, NRAS, NRG1, NRG2, NRG3, NRG4, NRP1, NS, NS5B, NT5E, NTF3,
NTF4, NTHL1, NTNHA, NTRK2, NTRK3, NUCLEOLIN, NUP107, NUP133, NUP153, NUP155, NUP160, NUP188, NUP205, NUP210, NUP214, NUP35, NUP37, NUP42, NUP43, NUP50, NUP54, NUP58, NUP62, NUP85, NUP88,
NUP93, NUP98, NUS1, OAS2, OCA2, OGG1, OGN, OMD, OPG199, OPLAH, OPN1LW, OPN1MW, OPN1SW, OS9, P2RX4, P2RX7, PABPN1, PACS1, PAH, PAK2, PALB2, PALS1, PAPSS1, PAPSS2, PARP1,
PARP10, PARP14, PARP16, PARP4, PARP6, PARP8, PARP9, PATJ, PB2, PBRM1, PC, PCBP2, PCCA, PCCB, PCSK1, PCSK2, PDCD1, PDCD6IP, PDGFA, PDGFB, PDGFRA, PDGFRB, PDPK1, PEBP1, PGK1,
PGM1, PHB1, PHF21A, PIK3AP1, PIK3C3, PIK3CA, PIK3CB, PIK3CD, PIK3R1, PIK3R2, PIK3R3, PIK3R4, PIM1, PKLR, PLCG1, PLCG2, PLK2, PML, PMM2, PMS2, PNP, POLA1, POLA2, POLR2A, POLR2B,
POLR2C, POLR2D, POLR2E, POLR2F, POLR2G, POLR2H, POLR2I, POLR2J, POLR2K, POLR2L, POM121, POM121C, POMC, POMGNT1, POMT1, POMT2, PORB, PORCN, PPE2, PPFIBP1, PPIA, PPIB, PPIG, PPIH, PPM1B,
PPM1K, PPP1CA, PPP1CB, PPP1CC, PPP1R3A, PPP1R3C, PPP2CA, PPP2CB, PPP2R1A, PPP2R1B, PPP2R5A, PPP2R5B, PPP2R5C, PPP2R5D, PPP2R5E, PRDX1, PRDX2, PRELP, PRF1, PRIM1, PRIM2, PRKACA, PRKACB, PRKACG, PRKAR1A,
PRKAR1B, PRKAR2A, PRKAR2B, PRKCSH, PRKX, PRMT1, PRR5, PSEN1, PSEN2, PSENEN, PSIP1, PSMA1, PSMA2, PSMA3, PSMA4, PSMA5, PSMA6, PSMA7, PSMB1, PSMB2, PSMB3, PSMB4, PSMB5, PSMB6, PSMB7,
PSMC1, PSMC2, PSMC3, PSMC4, PSMC5, PSMC6, PSMD1, PSMD11, PSMD12, PSMD13, PSMD14, PSMD2, PSMD3, PSMD6, PSMD7, PSMD8, PSTPIP1, PSTS1, PTEN, PTGES3, PTK2, PTPA, PTPN11, PTPN12, PTPN6,
PYCARD, QKI, RAB5A, RAB5B, RAB5C, RAB7A, RAC1, RAC2, RAD1, RAD17, RAD50, RAD51, RAD51AP1, RAD51B, RAD51C, RAD51D, RAD9A, RAD9B, RAE1, RAF1, RAN, RANBP1, RANBP2, RANGAP1, RAP1A,
RAP1B, RB1, RBBP4, RBBP7, RBBP8, RBP1, RBP4, RBPJ, RBX1, RCAN3, RCC1, RCOR1, RDH12, RDH5, RELA, REP, REST, REV, RFC2, RFC3, RFC4, RFC5, RFT1, RHAG, RHBDF2,
RHNO1, RHOG, RICTOR, RIGI, RIPK1, RIPK2, RIPK3, RL1, RL10, RL11, RL8A, RL9A, RLBP1, RMI1, RMI2, RNA4.9, RNF135, RNF185, RNF213, RNF43, RNF5, RNGTT, RNMT, ROCK1, ROCK2,
RPA1, RPA2, RPA3, RPIA, RPL10, RPL10A, RPL10L, RPL11, RPL12, RPL13, RPL13A, RPL14, RPL15, RPL17, RPL18, RPL18A, RPL19, RPL21, RPL22, RPL22L1, RPL23, RPL23A, RPL24, RPL26, RPL26L1,
RPL27, RPL27A, RPL28, RPL29, RPL3, RPL30, RPL31, RPL32, RPL34, RPL35, RPL35A, RPL36, RPL36A, RPL36AL, RPL37, RPL37A, RPL38, RPL39, RPL39L, RPL3L, RPL4, RPL41, RPL5, RPL6, RPL7,
RPL7A, RPL8, RPL9, RPLP0, RPLP1, RPLP2, RPN1, RPN2, RPOA, RPOB, RPOC, RPOZ, RPS10, RPS11, RPS12, RPS13, RPS14, RPS15, RPS15A, RPS16, RPS17, RPS18, RPS19, RPS2, RPS20,
RPS21, RPS23, RPS24, RPS25, RPS26, RPS27, RPS27A, RPS27L, RPS28, RPS29, RPS3, RPS3A, RPS4X, RPS4Y1, RPS4Y2, RPS5, RPS6, RPS6KB2, RPS7, RPS8, RPS9, RPSA, RRBP1, RRM1, RUNX1,
RV1280C, RV1281C, RV1282C, RV1283C, RV1410C, RV2238C, RV2779C, RV2895C, RV3364C, RV3654C, RV3655C, S, S100A1, S100A8, S100A9, S100B, S1PR1, SAP18, SAP30, SAP30L, SAPM, SAR1B, SARS CORONAVIRUS, SBSPON, SCP,
SDC1, SDC2, SDC3, SDC4, SEC11A, SEC11C, SEC13, SEC23A, SEC24A, SEC24B, SEC24C, SEC24D, SEC31A, SECA1, SECA2, SECD, SECE, SECF, SECG, SECY, SEH1L, SEL1L, SEM1, SEMA5A, SEMA5B,
SERPINE1, SERPING1, SFN, SFPQ, SFTA3, SFTPA1, SFTPA2, SFTPB, SFTPC, SFTPD, SGSH, SGTA, SH, SH3GL1, SH3GL2, SH3GL3, SH3KBP1, SHC1, SHH, SHOC2, SI, SIGMAR1, SIKE1, SIN3A, SKP1,
SKP2, SLC11A2, SLC12A1, SLC12A3, SLC12A6, SLC16A1, SLC17A5, SLC17A8, SLC1A1, SLC1A3, SLC20A2, SLC22A12, SLC22A5, SLC24A1, SLC24A4, SLC24A5, SLC25A4, SLC25A5, SLC25A6, SLC26A2, SLC26A3, SLC26A4, SLC27A4, SLC29A3, SLC2A1,
SLC2A10, SLC2A2, SLC2A9, SLC33A1, SLC34A1, SLC34A2, SLC34A3, SLC35A1, SLC35A2, SLC35A3, SLC35C1, SLC35D1, SLC36A2, SLC37A4, SLC39A4, SLC3A1, SLC3A2, SLC40A1, SLC4A1, SLC4A4, SLC5A1, SLC5A2, SLC5A5, SLC5A7, SLC67A1,
SLC6A14, SLC6A18, SLC6A19, SLC6A2, SLC6A20, SLC6A3, SLC6A5, SLC7A7, SLC7A9, SLC9A6, SLC9A9, SLCO1B1, SLCO1B3, SLCO2A1, SMAD2, SMAD3, SMAD4, SMN1, SNAP25, SND1, SNF8, SNRPB, SNRPD1, SNRPD2, SNRPD3,
SNRPE, SNRPF, SNRPG, SNW1, SOD2, SODB, SODC, SOS1, SP1, SPCS1, SPCS2, SPCS3, SPON1, SPON2, SPRED1, SPRED2, SPRED3, SPTBN1, SQSTM1, SRC, SRD5A3, SRPK1, SRPK2, SSPOP, SSRP1,
ST3GAL1, ST3GAL2, ST3GAL3, ST3GAL4, ST6GAL1, ST6GALNAC2, ST6GALNAC3, ST6GALNAC4, STA1, STAM, STAM2, STAT1, STAT2, STAT3, STAT5A, STAT5B, STING1, STRA6, STRN, STT3A, STX1A, STX1B, SUDS3, SUGT1, SUMO1,
SUPT16H, SUPT4H1, SUPT5H, SUZ12, SV2A, SV2B, SV2C, SYK, SYNE1, SYT1, SYT2, SYVN1, TAB1, TAB2, TAB3, TAF1, TAF10, TAF11, TAF12, TAF13, TAF15, TAF1L, TAF2, TAF3, TAF4,
TAF4B, TAF5, TAF6, TAF7, TAF7L, TAF9, TAF9B, TALDO1, TARBP1, TAT, TBK1, TBL1X, TBL1XR1, TBP, TBXAS1, TCEA1, TCF7L2, TCN2, TEAD1, TENT4A, TETX, TFDP1, TFDP2, TFG, TGFA,
TGFB1, TGFBR1, TGFBR2, THBS1, THBS2, THSD1, THSD4, THSD7A, THSD7B, TICAM1, TIRAP, TJP1, TKFC, TLN1, TLR1, TLR10, TLR2, TLR3, TLR4, TLR5, TLR6, TLR7, TLR8, TLR9, TMPRSS2,
TNKS, TNKS2, TNRC6C, TOMM70, TOP3A, TOPBP1, TP53, TPM3, TPM4, TPMT, TPO, TPR, TPST1, TPST2, TRADD, TRAF2, TRAF3, TRAF6, TRAK1, TRAT1, TRIM24, TRIM25, TRIM27, TRIM28, TRIM4,
TRIP11, TRM1, TRS-TGA2-1, TRX-2, TRX-CAT1-2, TRX1, TRX2, TRXA, TRXB, TSC2, TSG101, TTR, TUBA1A, TUBA1B, TUBA1C, TUBA3C, TUBA3E, TUBA4A, TUBA4B, TUBA8, TUBAL3, TUBB, TUBB1, TUBB2A, TUBB2B,
TUBB3, TUBB4A, TUBB4B, TUBB6, TUBB8, TUBB8B, TUFM, TUSC3, TWIST1, TXN, TXNIP, TXNRD1, TYK2, UBA52, UBAP1, UBB, UBC, UBE2C, UBE2D1, UBE2E1, UBE2I, UBE2L6, UBE2N, UBE2S, UBE2V1,
UGT1A1, UGT1A4, UL102, UL103, UL104, UL111A, UL112/UL113, UL114, UL117, UL119/UL118, UL120, UL121, UL122, UL123, UL124, UL130, UL131A, UL132, UL133, UL138, UL144, UL146, UL147, UL147A, UL148,
UL15A, UL17, UL21A, UL22A, UL25, UL26, UL27, UL31, UL32, UL34, UL35, UL36, UL37, UL38, UL41A, UL43, UL44, UL47, UL48, UL52, UL54, UL69, UL7, UL70, UL71,
UL74, UL76, UL78, UL79, UL80, UL82, UL83, UL84, UL87, UL88, UL9, UL91, UL92, UL94, UL95, UL96, UL97, UL98, UL99, UNC93B1, US16, US18, US20, US22, US23,
US24, US26, US27, US28, US30, US32, US33A, US34, US34A, USH2A, UVRAG, VAMP1, VAMP2, VAV1, VAV2, VAV3, VCAN, VCL, VCP, VEGFA, VHL, VIF, VPR, VPS11, VPS16,
VPS18, VPS25, VPS28, VPS33A, VPS33B, VPS36, VPS37A, VPS37B, VPS37C, VPS37D, VPS39, VPS41, VPS45, VPS4A, VPS4B, VTA1, VWF, WAS, WASF1, WASF2, WASF3, WASL, WDCP, WDR48, WIPF1,
WIPF2, WIPF3, WNT3A, WNT5A, WRN, XK, XPO1, XRCC2, XRCC4, XRCC5, XRCC6, YES1, YWHAB, YWHAE, YWHAG, YWHAH, YWHAQ, YWHAZ, ZAP70, ZBP1, ZC3HAV1, ZC3HC1, ZCRB1, ZDHHC11, ZDHHC2,
ZDHHC20, ZDHHC3, ZDHHC5, ZDHHC8, ZDHHC9, ZFYVE9, ZMYM2
